Organism: Danio rerio
Source: Alliance of Genome Resources disease annotations
Evidence codes: IEA electronic annotation

Associated genes (4):
- actc2 (actin, alpha, cardiac muscle 2): implicated via orthology, IEA based on ACTC1 (Hsa), Actc1 (Mmu)
- actc1a (actin alpha cardiac muscle 1a): implicated via orthology, IEA based on ACTC1 (Hsa), Actc1 (Mmu)
- actc1b (actin alpha cardiac muscle 1b): implicated via orthology, IEA based on ACTC1 (Hsa), Actc1 (Mmu)
- acta1b (actin alpha 1, skeletal muscle b): implicated via orthology, IEA based on Actc1 (Mmu)

Disease: dilated cardiomyopathy 1R
A dilated cardiomyopathy that has material basis in mutation in the ACTC1 gene on chromosome 15q14.
Identifier: DOID:0110456
Synonyms: CMD1R
Parent terms: is a autosomal dominant disease; is a dilated cardiomyopathy
